Organism: Danio rerio
Source: ZFIN single-gene phenotypes, by affected structure or process
Aspect: zebrafish anatomy

Genes whose perturbation gives this phenotype (4):
- clocka (clock circadian regulator a): (decreased amount) AB + MO1-clocka ZDB-PUB-170709-3
- etv5a (ETS variant transcription factor 5a): (cell population proliferation increased occurrence) TU + MO5-etv5a ZDB-PUB-131112-9; (cell population proliferation increased occurrence) TU + MO6-etv5a ZDB-PUB-131112-9
- lbx2 (ladybird homeobox 2): (mislocalised) AB/TU + MO4-tp53 + MO5-lbx2 + MO8-lbx2 ZDB-PUB-141106-9; (mislocalised) AB/TU + MO4-tp53 + MO6-lbx2 + MO7-lbx2 ZDB-PUB-141106-9
- wnt8a (wingless-type MMTV integration site family, member 8a): (mislocalised) AB/TU + MO2-wnt8a ZDB-PUB-141106-9

Phenotype: ventral mesoderm
Identifier: ZFA:0000083
Parent terms: is a mesoderm
